Compound: Docosahexaenoic acid
Species: Homo sapiens
Database: DSigDB
Evidence: text mining of abstracts

Genes named with it (125):
- IGFBP1 (insulin like growth factor binding protein 1): PMID 20397319, 21036590, 22337227, 22337227, 22865430, 22865430
- SLC25A20 (solute carrier family 25 member 20): PMID 22579067, 23113887, 20471951, 19623607, 24114641, 21334601
- CNR2 (cannabinoid receptor 2): PMID 21803345, 22051448, 24854955, 24711795, 20951563, 20951563
- TNFAIP1 (TNF alpha induced protein 1): PMID 22647268, 22914588, 21593490, 21115589, 23985420, 24710321
- GP6 (glycoprotein VI platelet): PMID 20306148, 20078207, 20078207, 23672804, 22248073
- GFAP (glial fibrillary acidic protein): PMID 23113887, 21914946, 22980673, 21970623, 22542947, 24657456
- SREBF1 (sterol regulatory element binding transcription factor 1): PMID 20383747, 23886516, 24719886, 19954955, 21807486, 22717104
- CASP3 (caspase 3): PMID 22342579, 20006607, 20126994, 20408962, 21135750, 21749860
- HSD11B1 (hydroxysteroid 11-beta dehydrogenase 1): PMID 20089728, 22450427, 22773687, 21653803, 23884386, 22043446
- MTR (5-methyltetrahydrofolate-homocysteine methyltransferase): PMID 21799946, 22507886, 22907941, 23278660, 23861993, 23906103
- BBS9 (Bardet-Biedl syndrome 9): PMID 20532815, 20154155, 23567829, 23498011, 23650545, 20527465
- ABCA1 (ATP binding cassette subfamily A member 1): PMID 24549326, 21036142, 20425756, 21771724, 21905282, 22038684
- COX8C (cytochrome c oxidase subunit 8C): PMID 21234736, 23361365, 23107686, 21659508, 22435614, 24460246
- POMC (proopiomelanocortin): PMID 20714328, 21658782, 23012892, 23208960, 23208960, 23208960
- APOBEC3B (apolipoprotein B mRNA editing enzyme catalytic subunit 3B): PMID 23354176, 21741084, 21741084, 24095946, 24095946, 22717511
- ISYNA1 (inositol-3-phosphate synthase 1): PMID 21773019, 21501693, 19784538, 23677863, 20831192
- ATP8A2 (ATPase phospholipid transporting 8A2): PMID 21865858, 22579067, 23942088, 24025358, 22002056, 23577140
- LPL (lipoprotein lipase): PMID 22303352, 22450774, 24967351, 22717104, 24854955, 21569430
- CYCS (cytochrome c, somatic): PMID 23523905, 20635852, 24953781, 19797232, 21569430
- POLD4 (DNA polymerase delta 4, accessory subunit): PMID 23580485, 22020559, 24993937, 23500096, 21905282, 22901690
- RNASEH2A (ribonuclease H2 subunit A): PMID 21367920, 24849348, 23288142, 21659508, 22169119, 20573493
- CDT1 (chromatin licensing and DNA replication factor 1): PMID 21917707, 21917707, 21917707, 24225025, 24225025
- FOXC1 (forkhead box C1): PMID 24433303, 22479624, 21567302, 20380207, 24807616, 24515629
- GCH1 (GTP cyclohydrolase 1): PMID 22687395, 22763967, 21071351, 21115966, 21736911, 24849348
- CD8A (CD8 subunit alpha): PMID 20817424, 23611977, 21779875, 23577592, 21522042
- ACACA (acetyl-CoA carboxylase alpha): PMID 22929186, 23886516, 24967351, 23582513, 23672804
- CD59 (CD59 molecule (CD59 blood group)): PMID 24262603, 22520055, 23740966, 23386851, 22361189, 24254970
- TLR2 (toll like receptor 2): PMID 21852616, 20122166, 23259689, 24043885, 22766885, 22248073
- PPIG (peptidylprolyl isomerase G): PMID 21945326, 24369179, 19427778, 20869469, 19965576, 24631907
- PTGS1 (prostaglandin-endoperoxide synthase 1): PMID 24963629, 20463020, 23577140, 21504136, 21852616, 20034614
- ELOVL4 (ELOVL fatty acid elongase 4): PMID 20601113, 22427551, 20238022, 23479632, 23479632, 19666930
- IFNA1 (interferon alpha 1): PMID 23761484, 23577592, 22805468, 20854895, 21813917
- ICAM1 (intercellular adhesion molecule 1): PMID 20362293, 20362293, 20071681, 22901690, 22901690, 21724996
- IL10 (interleukin 10): PMID 22532147, 22085587, 22299617, 23528972, 21224438, 23386851
- EGFR (epidermal growth factor receptor): PMID 22761867, 23426968, 23426968, 20425756, 24987192, 20525880
- VCAM1 (vascular cell adhesion molecule 1): PMID 20071681, 21724996, 20573493, 20573493, 21285075, 24709673
- FADS1 (fatty acid desaturase 1): PMID 23016130, 22334746, 22495065, 24890013, 21366865, 21570480
- CYREN (cell cycle regulator of NHEJ): PMID 24379780, 24501348, 22371413, 22855869, 21443458, 24453077
- HEBP1 (heme binding protein 1): PMID 24786451, 20920477, 20920477, 24613086, 24613086, 24157545
- SMPD1 (sphingomyelin phosphodiesterase 1): PMID 21771974, 21771974, 19427778, 20071681, 20071681, 23383097
- CYSLTR2 (cysteinyl leukotriene receptor 2): PMID 23447332, 24505350, 24239485, 24584021, 24412271, 20471368
- PNPLA2 (patatin like domain 2, triacylglycerol lipase): PMID 20383747, 22511762, 22579364, 24012207, 21835087, 21157308
- CAV3 (caveolin 3): PMID 21771974, 24012207, 24623846, 20702831, 19443194
- DGAT1 (diacylglycerol O-acyltransferase 1): PMID 24128189, 24128189, 23241455, 20601073, 23611291
- NFKB2 (nuclear factor kappa B subunit 2): PMID 20216940, 21871881, 24505350, 22140508, 22038684, 20042400
- IL6 (interleukin 6): PMID 23299385, 23948862, 22085587, 22299617, 22079797, 22902522
- GPX1 (glutathione peroxidase 1): PMID 23265497, 21945293, 22610354, 22521527, 23737148, 20036322
- FFAR1 (free fatty acid receptor 1): PMID 20211608, 20211608, 24576779, 24758921, 24758921, 22137657
- TRIM27 (tripartite motif containing 27): PMID 21501693, 22499990, 21724996, 24646745, 24646745, 23856291
- TLR4 (toll like receptor 4): PMID 23583568, 23583568, 23398903, 22586114, 23339927, 23259689
- APOE (apolipoprotein E): PMID 23097177, 22371413, 19904605, 19859965, 23801662, 22213409
- TNF (tumor necrosis factor): PMID 23998234, 22294737, 24876678, 24803948, 20203181, 20165929
- RHO (rhodopsin): PMID 20071693, 23206328, 23266567, 24809445, 24805262, 21531481
- IL27 (interleukin 27): PMID 20067801, 20067801, 22923017, 23888317, 23942967
- TAOK1 (TAO kinase 1): PMID 23199346, 22140508, 23788426, 24925287, 23071533, 22901690
- ACKR5 (atypical chemokine receptor 5): PMID 21367920, 21367920, 20362293, 22923017, 21724996, 24453131
- KRT6B (keratin 6B): PMID 20410089, 23422685, 21970623, 24598815, 24095964
- ALOX5 (arachidonate 5-lipoxygenase): PMID 21057106, 23298524, 21307302, 21307302, 20558833, 20558833
- EPHX1 (epoxide hydrolase 1): PMID 21854866, 20664072, 24691274, 22009065, 22975950, 23553837
- LEP (leptin): PMID 20303394, 19573960, 21742943, 21036590, 21472260, 23391975
- LIPE (lipase E, hormone sensitive type): PMID 20383747, 24628888, 19369048, 20945950, 22013115, 20830529
- NELFCD (negative elongation factor complex member C/D): PMID 23761484, 21099447, 20122166, 22805468, 23864512, 20854895
- FAAH (fatty acid amide hydrolase): PMID 22959887, 23570577, 20660502, 23088259, 20951563
- PLA2G1B (phospholipase A2 group IB): PMID 23850559, 20686114, 20424323, 23604781, 23859878, 20034614
- MAPK3 (mitogen-activated protein kinase 3): PMID 23907044, 23907044, 24083967, 24927915, 24550142, 22901690
- HBB (hemoglobin subunit beta): PMID 24079284, 21645426, 24843607, 24067797, 21386858, 22694736
- BCL2 (BCL2 apoptosis regulator): PMID 20238071, 21617951, 20232381, 20414817, 22763967, 24250476
- HMOX1 (heme oxygenase 1): PMID 23523860, 23523860, 24075775, 20920477, 20920477, 24361890
- SOD1 (superoxide dismutase 1): PMID 20625232, 24250476, 21757500, 20463020, 23788426, 21851229
- INS (insulin): PMID 21784447, 21226540, 22991250, 24918123, 21103948, 21129946
- MPO (myeloperoxidase): PMID 21362086, 21501693, 22020559, 23044165, 22809098, 23293968
- GLI2 (GLI family zinc finger 2): PMID 24925287, 22442634, 22556214, 20573493, 23534044, 22766885
- EREG (epiregulin): PMID 24494986, 19369047, 19369047, 23285198, 20863205
- IL4 (interleukin 4): PMID 20817424, 22902522, 20576420, 20187917, 21285075, 24134486
- BCL2L1 (BCL2 like 1): PMID 20181788, 24661947, 21669041, 23439385, 23856291
- EPHB2 (EPH receptor B2): PMID 23580485, 21367920, 22221673, 24562306, 23723389, 24457065
- IL13 (interleukin 13): PMID 23761484, 20227721, 22449171, 22805468, 20561231, 24134486
- ACSL1 (acyl-CoA synthetase long chain family member 1): PMID 23749645, 23749645, 23567901, 20601073, 23672804
- MRPL23 (mitochondrial ribosomal protein L23): PMID 24262603, 19913586, 23584892, 20959515, 20833872, 23686636
- SCD (stearoyl-CoA desaturase): PMID 23016130, 23028684, 24107504, 21366865, 21366865, 20358240
- CNR1 (cannabinoid receptor 1): PMID 21803345, 22566962, 22051448, 24854955, 24711795, 23337348
- PLA2G4A (phospholipase A2 group IVA): PMID 24963629, 24963629, 20424323, 23723389, 23604781, 24349072
- MMP9 (matrix metallopeptidase 9): PMID 21799946, 21799946, 22253805, 24925287, 23288142, 23288142
- IL2 (interleukin 2): PMID 22902522, 21440312, 23023905, 24064233, 21813917
- FFAR4 (free fatty acid receptor 4): PMID 22137657, 24505350, 23649389, 24239485, 24412271, 20471368
- ALOX12 (arachidonate 12-lipoxygenase, 12S type): PMID 19965612, 22819560, 25036362, 25036362, 23504711, 23504711
- GINS1 (GINS complex subunit 1): PMID 22334085, 20691246, 22943471, 22139893, 21629834, 21778351
- CBL (Cbl proto-oncogene): PMID 21929559, 23533720, 23619236, 20383747, 24116229, 23199346
- PLXNA3 (plexin A3): PMID 21788657, 23596043, 22544773, 21472343, 21546043, 23107732
- CSN2 (casein beta): PMID 20131797, 22072343, 23261375, 23261375, 24718780
- IRF6 (interferon regulatory factor 6): PMID 23199346, 21871881, 21501693, 21224438, 20040630, 23813449
- VEGFA (vascular endothelial growth factor A): PMID 20216940, 20224572, 23354176, 21741084, 22534795, 22993129
- BDNF-AS (BDNF antisense RNA): PMID 22542551, 23351783, 23337827, 21905985, 23304508, 23289548
- ELOVL2 (ELOVL fatty acid elongase 2): PMID 23873268, 24103751, 21829377, 22216341, 24919687, 24292947
- ROS1 (ROS proto-oncogene 1, receptor tyrosine kinase): PMID 22903547, 19837155, 20714672, 21905282, 24594225, 23036717
- PLIN2 (perilipin 2): PMID 23102647, 22303352, 23354176, 24834523, 20601073
- DECR1 (2,4-dienoyl-CoA reductase 1): PMID 23108442, 24284429, 19967469, 24053543, 24518001, 22287546
- ALOX15 (arachidonate 15-lipoxygenase): PMID 23919613, 20499314, 20959515, 21362086, 23740966, 23844124
- PITX1 (paired like homeodomain 1): PMID 24049619, 21142420, 24842322, 23865049, 20863205
- CYP2B6 (cytochrome P450 family 2 subfamily B member 6): PMID 19965612, 24691274, 19965576, 24651647, 22730630
- NGF (nerve growth factor): PMID 22579981, 23702780, 18620782, 20202804, 23845215, 19832689
- ALB (albumin): PMID 20691409, 24194876, 20356570, 23391486, 20357378, 22656448
- DDR2 (discoidin domain receptor tyrosine kinase 2): PMID 22542551, 23698161, 24401815, 22129278, 24182638, 24090922
- CYGB (cytoglobin): PMID 20506249, 19965612, 21187320, 21624312, 20631419, 24127338
- STAT3 (signal transducer and activator of transcription 3): PMID 24116229, 22285823, 23855973, 23361365, 23361365, 23864512
- PPARG (peroxisome proliferator activated receptor gamma): PMID 19369048, 19804838, 23553837, 20122166, 20336774, 23168911
- CASP8 (caspase 8): PMID 22395735, 20421971, 22707267, 23523905, 21779875
- FADS2 (fatty acid desaturase 2): PMID 24322369, 20363355, 20363355, 22495065, 21366865, 23844124
- ELOVL5 (ELOVL fatty acid elongase 5): PMID 22245719, 20532815, 19906358, 23873268, 25065913, 22216341
- CEACAM1 (CEA cell adhesion molecule 1): PMID 21672645, 21036590, 22337227, 22033426, 20579524, 22782502
- STXBP1 (syntaxin binding protein 1): PMID 20592462, 23570577, 24849348, 23365582, 23168911
- AURKB (aurora kinase B): PMID 20151220, 23561158, 22169119, 20648548, 24987192, 20837030
- HSD17B4 (hydroxysteroid 17-beta dehydrogenase 4): PMID 20838618, 22878781, 21543199, 19933185, 24602372, 24602372
- SELPLG (selectin P ligand): PMID 23170930, 20154155, 22242926, 19715726, 20622181
- CYP2C8 (cytochrome P450 family 2 subfamily C member 8): PMID 21821782, 25020466, 25020467, 21945326, 21778351, 21778351
- PNPLA3 (patatin like domain 3, 1-acylglycerol-3-phosphate O-acyltransferase): PMID 24074360, 19573960, 23533720, 21472260, 23391975, 24116229
- TAS2R62P (taste 2 receptor member 62, pseudogene): PMID 23636240, 22914588, 21106917, 19859965, 20335541, 24067669
- OPTN (optineurin): PMID 21421277, 22579364, 23577140, 22483364, 24533110, 23999253
- F3 (coagulation factor III, tissue factor): PMID 21518693, 22370992, 23824720, 22252264, 19939650, 24613294
- SLC7A1 (solute carrier family 7 member 1): PMID 22591320, 22591320, 19666200, 22440676, 22969716, 24250476
- FABP7 (fatty acid binding protein 7): PMID 22390974, 22303352, 19623607, 19623607, 20834042, 19554614
- APP (amyloid beta precursor protein): PMID 24575399, 21324907, 21324907, 24374316, 20181786, 19859965
- TRAPPC9 (trafficking protein particle complex subunit 9): PMID 24610882, 24470182, 24996881, 21604451, 21621335, 20707845
- IL1B (interleukin 1 beta): PMID 20181788, 20071681, 20364438, 20831192, 24485322
- PHETA1 (PH domain containing endocytic trafficking adaptor 1): PMID 23347925, 22934819, 23265531, 20709631, 20101527, 20383747
